# Autosomal dominant hereditary chronic pancreatitis

Organism: Homo sapiens
Source: Orphanet rare diseases and associated genes

A rare gastroenterologic disease characterized by recurrent acute pancreatitis and/or chronic pancreatitis in at least 2 first-degree relatives, or 3 or more second-degree relatives in 2 or more generations, for which no predisposing factors are identified. This rare inherited form of pancreatitis leads to irreversible damage to both exocrine and endocrine components of the pancreas.

Associated genes (6):
- CASR (calcium sensing receptor): candidate gene tested, (not yet assessed) PMID:26166472
- CPA1 (carboxypeptidase A1): major susceptibility factor, PMID:23955596 PMID:24522117
- CTRC (chymotrypsin C): candidate gene tested, (not yet assessed) PMID:18059268 PMID:23601753 PMID:22539344
- PRSS1 (serine protease 1): disease-causing germline mutation(s) (gain of function), PMID:23864476 PMID:22379635
- PRSS2 (serine protease 2): candidate gene tested, (not yet assessed) PMID:18461367
- TRPV6 (transient receptor potential cation channel subfamily V member 6): major susceptibility factor, PMID:31930989

Identifier: ORPHA:676
Parent terms: is a Rare pancreatic disease; is a Rare genetic diabetes mellitus; is a Genetic pancreatic disease; is a Other rare diabetes mellitus
